# SCYL2 (SCY1 like pseudokinase 2)

Organism: Homo sapiens
Source: KEA3, Cheng.PPI library
Content: binding partners compiled by Cheng and colleagues

Interacting proteins (6):
ARRB1, ARRB2, CLTC, NOP56, GTF3A, ZFYVE9
